Honeycomb Lung
Homo sapiens, Harmonizome dataset DisGeNET Gene-Disease Associations

Link: https://www.disgenet.org/browser/0/1/0/C0241984
Set type: disease
Association: gene-disease associations curated from genetic association studies
Measurement: genetic association by data aggregation from genome-wide association and other genetic association studies

Genes (13):
- ABCA3 (ATP binding cassette subfamily A member 3)
- ATP11A (ATPase phospholipid transporting 11A)
- DPP9 (dipeptidyl peptidase 9)
- DSP (desmoplakin)
- FAM13A (family with sequence similarity 13 member A)
- MUC5B (mucin 5B, oligomeric mucus/gel-forming)
- PARN (poly(A)-specific ribonuclease)
- RTEL1 (regulator of telomere elongation helicase 1)
- SFTPA1 (surfactant protein A1)
- SFTPA2 (surfactant protein A2)
- SFTPC (surfactant protein C)
- STN1 (STN1 subunit of CST complex)
- TERT (telomerase reverse transcriptase)
